Organism: Mus musculus
Source: MSigDB 2026.2.Mm, GO biological process

Members (24):
Alkbh7, Cyp1a2, Cyp3a41a, Alkbh4, Por, Mmachc, Jmjd6, Cyp2c68, Cyp2c65, Cyp2d22, Cyp3a44, Cyp3a13, Cyp3a57, Cyp3a25, Cyp2c69, Cyp2c40, Cyp3a11, Cyp2c67, Alkbh1, Cyp2c66, Cyp2c54, Cyp3a59, Cyp3a16, Phf2

Set: GOBP_DEMETHYLATION
demethylation
Exact source: GO:0070988
